Gene set: Luminal Epithelial Cell Mammary Gland Mammary CL:0002326
Species: Mus musculus
Database: Enrichr library Tabula Muris
Set type: marker genes of a cell type
Resource: https://tabula-muris.ds.czbiohub.org/

Genes (88):
Clu, Ltf, Ly6d, Bspry, Plb1, Prss8, Fcgbp, Ceacam1, Aqp5, Rab25, Tmc4, Muc20, Cmtm8, Ehf, Muc1, Cgn, Marveld2, Spns2, Galnt3, Elf5, Ocln, Lrg1, Crb3, Rab11fip1, Chchd10,
Liph, Lgals3, St14, Cd82, Cldn7, Tmprss13, Basp1, Coro2a, Mboat1, Krt7, Cldn4, Tom1l1, Atp6v1b1, Wnt7b, Gdpd1, Rhpn2, Smagp, Mal2, Scnn1b, Mpzl3, Sulf2, Marveld3, Krt8, Clic6, Kit,
Aldh1a3, Mansc1, Krt19, Csn3, Ptpn18, Med24, Tjp3, Dkkl1, Atp1b1, Vill, Bik, Spint1, Aldoc, Krt18, Rhov, Notch3, Elf3, Tacstd2, Ccnd1, Nherf1, Epcam, Cldn3, Kcnn4, Cdc50b, Muc15,
Myh14, Spint2, Grhl1, Tmprss2, Pkp2, Arrdc1, Prlr, Mlph, Serinc3, Mmp15, Inhbb, Tnk2, Cd14
